# HP_PRIMARY_HYPERCORTISOLISM

Organism: Homo sapiens
Source: MSigDB 2026.2.Hs, Human Phenotype Ontology

Primary hypercortisolism. Hypercortisolemia associated with a primary defect of the adrenal gland leading to overproduction of cortisol. [https://orcid.org/0000-0002-0736-9199]

Members (7):
- PRKAR1A (protein kinase cAMP-dependent type I regulatory subunit alpha)
- CDKN2B (cyclin dependent kinase inhibitor 2B)
- PDE11A (phosphodiesterase 11A)
- CDKN1B (cyclin dependent kinase inhibitor 1B)
- PRKACA (protein kinase cAMP-activated catalytic subunit alpha)
- MEN1 (menin 1)
- GNAS (GNAS complex locus)

Exact source: HP:0001579
